GO term: L-aspartate dehydrogenase [NAD(P)+] activity
Species: Homo sapiens
Database: Gene Ontology annotations
Description: Catalysis of the reaction: Catalysis of the reaction: L-aspartate + NAD(P)+ + H2O = oxaloacetate + NH4+ + NADPH + H+.
Identifier: GO:0033735
Parent terms: is a amino-acid dehydrogenase [NAD(P)+] activity
Aspect: molecular function
Evidence codes: IEA electronic annotation

Genes annotated directly (1):
- ASPDH (aspartate dehydrogenase domain containing): enables, IEA
